# FORMOTEROL FUMARATE

Organism: Homo sapiens
Source: DGIdb

Targets (4):
- ADRB2 (adrenoceptor beta 2): agonist; ChEMBL, GuideToPharmacology, TEND, TTD, TdgClinicalTrial
- CYP2D6 (cytochrome P450 family 2 subfamily D member 6 (gene/pseudogene)): FDA, PharmGKB
- CYP2C19 (cytochrome P450 family 2 subfamily C member 19): FDA, PharmGKB
- ADRB1 (adrenoceptor beta 1): agonist; GuideToPharmacology
